# cell division site

Organism: Candida parapsilosis CDC317
Source: Gene Ontology annotations
Aspect: cellular component
Evidence codes: IEA electronic annotation

The eventual plane of cell division (also known as cell cleavage or cytokinesis) in a dividing cell. In Eukaryotes, the cleavage apparatus, composed of septin structures and the actomyosin contractile ring, forms along this plane, and the mitotic, or meiotic, spindle is aligned perpendicular to the division plane. In bacteria, the cell division site is generally located at mid-cell and is the site at which the cytoskeletal structure, the Z-ring, assembles.

Genes annotated directly: located in, IEA (56):
TPM2, CPAR2_400520, CNB1, CAS4, PTR2, CMP1, CMD1, MOB1, CPAR2_806430, ARP3, MSS4, CPAR2_704020, BUD6, CPAR2_201560, MOB2, CPAR2_504120, MYO2, CDC24, SEC8, CPAR2_805730, CPAR2_107070, MYO5, BOI2, DBF2, RTS1,
TEP1, BEM1, CPAR2_103760, SEC10, CPAR2_205920, CBK1, RGD1, PHR2, CDC14, RHO2, SEC6, RCY1, BMH1, SSO2, CPAR2_107960, CPAR2_108840, HOF1, STE11, SEC14, DNM1, GIM5, SAC6, HRR25, MYO1, APM4,
RHO3, CST20, CDC42, SOG2, FKS1, RAS1

Further genes annotated to more specific terms (36):
- ACT1 (actin)
- ARC18 (Arc18p)
- ARP2 (actin-related protein 2)
- BCK1 (mitogen-activated protein kinase kinase kinase)
- BNI1 (formin)
- CDC10 (septin)
- CDC12 (septin)
- CDC3 (septin)
- CKA1 (casein kinase 2 catalytic subunit)
- COF1 (cofilin)
- CPAR2_204760 (uncharacterized protein)
- CPAR2_206890 (uncharacterized protein)
- CRN1 (Crn1p)
- ENG1 (endo-1,3(4)-beta-glucanase)
- FLC2 (flavin adenine dinucleotide transporter)
- GIN4 (protein kinase)
- IQG1 (Iqg1p)
- KIN2 (serine/threonine protein kinase)
- LRG1 (Lrg1p)
- MKK2 (mitogen-activated protein kinase kinase)
- MLC1 (Mlc1p)
- PFY1 (profilin)
- PKC1 (protein kinase C)
- RHO1 (Rho family GTPase)
- ROM2 (Rho family guanine nucleotide exchange factor)
- RVS161 (amphiphysin-like protein)
- RVS167 (amphiphysin)
- SAC7 (Sac7p)
- SEC2 (guanine nucleotide exchange factor)
- SEP7 (septin)
- SRV2 (adenylate cyclase-binding protein)
- TPD3 (protein phosphatase 2A structural subunit)
- TUB4 (gamma-tubulin)
- WAL1 (actin-binding protein)
- XOG1 (glucan 1,3-beta-glucosidase)
- YPT31 (Rab family GTPase)

Identifier: GO:0032153
Synonyms: cell division plane
Parent terms: is a cellular anatomical structure
Child terms with annotated genes: equatorial microtubule organizing center (2); division septum (21); actomyosin contractile ring (27); medial cortex (29); cleavage furrow (6); cleavage apparatus septin structure (5); medial membrane band (1)
